# single-strand break-containing DNA binding

Organism: Xenopus tropicalis
Source: Gene Ontology annotations
Aspect: molecular function
Evidence codes: IBA biological aspect of ancestor

Binding to damaged DNA containing single-strand breaks (SSBs).

Genes annotated directly (1):
- aptx (aprataxin): enables, IBA

Identifier: GO:1990165
Synonyms: single-strand break-containing damaged DNA binding; SSB-containing DNA binding
Parent terms: is a damaged DNA binding
